BARX1 (BARX homeobox 1)
Homo sapiens, ChEA3 tissue library, all tissues

Content: genes co-expressed with the factor in samples of this tissue

Co-expressed genes (300):
CITED4 COL9A2 YBX1 CLEC11A UBE2M ZMYND19 ALYREF TBX1 MYBL2 SF3A2 CTSG UTS2R PRSS56 CHCT1 CDKN2A CDT1 UTF1 GAL NT5DC2 SAMD11 HMX1 UBE2S AC009299.5 ADRA2C NKX2-4
SENP3 CSNK1E CHCHD10 FBXL19 NKD2 MAZ E2F1 PLPPR3 KLRG2 GJD3 HOXD13 FOXC1 CDKN2C ZNF628 RP11-844G16.1 H1-10 SLC25A10 WDR5 PES1 BMP8B CAP1 TMEM250 RP11-603B24.2 ECEL1 MRPL12
FBRSL1 SLC2A4RG NRARP NFYC TFDP3 NOC2LP2 ALPG DUS1L DLX4 ZNF768 HES4 SPINDOC KHSRP MNX1 FBL DDX54 KLF16 SLC7A5 HMG20B ISOC2 LONP1 HDGFL1 NELFB MTA1 CLPTM1L
CCT3 TLX3 ZNF598 PABPC4 TRIM28 CDC34 RRP36 DVL1 FNDC10 CHERP LMNB2 SRM POLD1 ZNF787 CTPS1 U2AF2 RRS1 RAC3 TSSK5P CDCA5 EML2 CDC20 CTB-50L17.10 KIF17 MCM2
HOXC10 SSRP1 LRRC45 PRPF19 DMRT1 FBXL6 PTBP1 PPT1 NR2F6 POLRMT OXCT2 HDGF ATP6V0C NPY4R2 AKT1S1 EIF3B NCLN HOXD9 MBD3 ASS1 CARM1 TOMM40 CBX2 INCENP RPL8
ERF HOXC13 DHX37 BLTP3A CTAG2 SETD1A PPP1R14B TRIP13 DCAF4L1 PPP1R27 GPI RNPEP HNRNPL KHDC1L UBQLN4 SAMD4B GIPC3 SCRIB DDX1 ZNF503 HROB ZNF580 KLHL17 NKX2-5 ATAD3A
LRFN4 HOXA11 PPIH SMC1B NME2 TEAD4 SLC6A10P H2AX CDK16 FOXD1 IRF2BP1 PAF1 SLC25A5P7 CXorf58 STRN4 A4GALT RNF40 VARS1 ENTR1 PGP CCT5 RP4-675G8.3 NSUN2 CBX4 GLP2R
PRR12 CUL4A MAFG CDK11B JADE3 HOXD1 CLPB ATAD3B CHAF1A MEIOB CDC25A FGF4 RAD51 SART1 SLC25A1 CLUH EIF4G1 GIP RPL27 CTD-2062F14.2 EVC2 CCDC86 ZNF777 TRAP1 LY6K
DAZL AURKAIP1 PHF13 SUPT5H DDX4 GALNT2 ZNF354B RANGAP1 RTN4RL2 HASPIN DCAF15 PKMYT1 CEBPA TRIM11 MRPL37 CCT4 PELP1 EIF4A3 GFRA3 CCDC137 PRELID1 CCHCR1 TAF10 KIFC1 FASTKD4
TCOF1 FIBCD1 THOP1 ZNF865 PRCC GFER CTDNEP1 RPP25 NOL6 CHTF18 RNF126 CAPN15 AKT2 EPO PKN3 MATR3 POLE PKDCC SMO HPD BCL7C BSG HNRNPAB FBRS GRIN2D
PITX1 CLN6 SCAF1 FZD9 CENPB RHOV PPAN LMNB1 HCFC1 OR7E101P REXO1 ANKRD26P1 TRIP6 HOXC11 PTMS UBE2Q1 C1QBP ZNF282 CYC1 MYBBP1A AK2 TBCD PODXL2 PPARG TMUB1
SNF8 SP9 AHSA1 TSKS OR7E156P SHOX2 CLASRP JAG2 PPP6R1 MRPS34 CLTCL1 PRSS50 RPSA APH1A NPY4R FAM50A TAOK2 CARD9 TACC3 RPTOR KIF26A EIF5A YY2 PPP5C KIAA2013
